Streptococcus Methionyl-tRNA synthetase (Stre-coc metG)
Therapeutic Target Database, clinical trial target

Gene: Stre-coc metG
Synonyms: metG; Methionyl-transferribonucleic acid synthetase; Methionyl-transferribonucleate synthetase; Methionyl-transferRNA synthetase; Methionyl t-RNA synthetase; Methionine-tRNA ligase; Methionine--tRNA ligase; Methionine translase; MetRS; MRS
Class: Carbon-oxygen ligase
EC number: EC 6.1.1.10
Function: Is required not only for elongation of protein synthesis but also for the initiation of all mRNA translation through initiator tRNA(fMet) aminoacylation.

Drugs by highest clinical status
Phase 1: REP8839 (inhibitor)
Investigative: Difluoromethionine (inhibitor); 5'-O-[(L-Methionyl)-Sulphamoyl]Adenosine (inhibitor); Methionine Phosphonate (inhibitor)
